PRKG1 (Homo sapiens): relations recorded in curated interaction databases

PRKG1 interacts with ACACB (IntAct/BioGRID) [PMID 32707033]; ACTA1 (HPRD) [PMID 12480535]; ANXA7 (BioGRID) [PMID 11278415]; AR (BioGRID) [PMID 23755100]; ARHGEF15 (IntAct/BioGRID) [PMID 32296183]; BCAS2 (IntAct/BioGRID) [PMID 32707033]; BMPR2 (IntAct) [PMID 19424179]; CBX3 (IntAct/BioGRID) [PMID 32707033]; CFTR (HPRD) [PMID 1377674]; CNN1 (HPRD) [PMID 12480535]; CORO2B (IntAct/BioGRID) [PMID 28514442, 33961781]; CREB1 (BioGRID/HPRD) [PMID 9687510, 11175347]; CRIP2 (HPRD) [PMID 10681529]; DDX31 (BioGRID) [PMID 33961781]; FAM124A (IntAct/BioGRID) [PMID 25416956, 31515488]; FHOD1 (HPRD) [PMID 15051728]; GABRR1 (HPRD) [PMID 12175859]; GAGE1 (BioGRID) [PMID 33961781]; GKAP1 (HPRD) [PMID 10671526]; GTF2I (BioGRID/HPRD) [PMID 12082086]; HDAC1 (BioGRID) [PMID 12082111]; HECW2 (BioGRID) [PMID 24163370]; HSPB1 (IntAct/BioGRID) [PMID 32707033]; IRAG1 (BioGRID/HPRD) [PMID 10724174, 11309393, 12480535]; ITPR1 (IntAct/DIP/BioGRID/HPRD) [PMID 8132598, 10724174, 12480535, 18757735].
PRKG1 interacts with KIF2A (BioGRID) [PMID 33961781]; LASP1 (HPRD) [PMID 12571245]; LMO2 (IntAct/BioGRID) [PMID 25416956, 31515488, 32296183]; MACROH2A2 (IntAct/BioGRID) [PMID 32707033]; MEOX2 (BioGRID) [PMID 32296183]; MKRN2 (BioGRID) [PMID 32460013]; NGDN (IntAct/BioGRID) [PMID 32707033]; NPR1 (BioGRID/HPRD) [PMID 12855709]; OAS2 (IntAct/BioGRID) [PMID 28514442, 33961781]; PDE5A (IntAct/DIP/HPRD) [PMID 2168396, 18757735]; PLCB3 (HPRD) [PMID 11278298]; PLN (HPRD) [PMID 12480535]; POLR2H (IntAct/BioGRID) [PMID 32707033]; PPP1R12A (BioGRID/HPRD) [PMID 10567269]; PPP1R12B (BioGRID) [PMID 10567269]; PPP1R17 (HPRD) [PMID 10051666]; PRKCA (HPRD) [PMID 12609995]; PSMC5 (IntAct/BioGRID) [PMID 28514442, 33961781]; PTK2 (IntAct/BioGRID) [PMID 28514442, 33961781]; RAF1 (BioGRID/HPRD) [PMID 12237340]; RBAK (IntAct/BioGRID) [PMID 32296183]; RGS2 (BioGRID/HPRD) [PMID 14608379]; RYR1 (HPRD) [PMID 8380342]; SAFB (IntAct/BioGRID) [PMID 32707033]; SELL (BioGRID) [PMID 15192100].
PRKG1 interacts with SEPTIN3 (HPRD) [PMID 15107017]; SF1 (HPRD) [PMID 10449420]; SMAD4 (IntAct) [PMID 19424179]; SPP1 (HPRD) [PMID 8663267]; STIM2 (BioGRID) [PMID 36736316]; TNIK (IntAct/BioGRID) [PMID 32707033]; TNNT1 (BioGRID/HPRD) [PMID 10601315, 33961781]; TOP2A (IntAct/BioGRID) [PMID 32707033]; TRIM39-RPP21 (BioGRID) [PMID 17601797]; TRIM54 (IntAct/BioGRID) [PMID 31391242]; TRPC3 (HPRD) [PMID 14983059]; VASP (HPRD) [PMID 8182057]; VHL (BioGRID) [PMID 35205757]; WDR77 (BioGRID) [PMID 23755100]; ZKSCAN1 (IntAct/BioGRID) [PMID 28514442, 33961781]; ZNF646 (IntAct/BioGRID) [PMID 25416956, 31515488].